RHOXF2B (Rhox homeobox family member 2B)
Homo sapiens, ChEA3 tissue library, pancreas

Content: genes co-expressed with the factor in samples of this tissue

Co-expressed genes (300):
LYPD4, UBTFL11, ABC7-42418200C9.1, UBTFL9, AC073055.2, ZNF723, RP11-531F16.3, NPM1P14, RP11-628J14.1, CMB9-14B22.1, SHCBP1L, MTND5P21, ZNF92P2, SHLD2P2, FUCA1P1, UBE2NL, RP11-347H15.2, EYA1, ERHP1, AC004938.5, RP11-43P5.1, DNAJB5P1, TPT1P11, AC090453.1, CRB1,
MTND2P40, RP11-113I24.1, FGF8, NIFKP4, ZNF72BP, RP11-354K4.1, NDUFB4P2, RP3-341D10.1, DASS-23B5.1, RP11-104C4.6, OR2H2, MYOG, CTAGE12P, RPL22P18, RP11-420K14.1, TUBB4BP7, DDX6P2, MTND1P14, AC073264.10, AC004386.4, SDHCP4, AC091493.1, CTD-3233P19.8, CTD-2538A21.1, RP5-928E24.4,
HMGN1P14, HTATSF1P1, ZNF66, CYCSP35, AC008686.1, WIF1, GCM1, CTD-2062F14.2, HNRNPA1P28, SPMIP2, TMEM239, RPS2P45, MARK2P8, RPS3AP5, NDUFAF4P2, AKAP17BP, RP11-608O8.2, RPS3AP46, EMX2, GPR85, RP11-350G24.2, OR8B5P, ZNF284, MTHFD2P1, KLLN,
SLC25A48, MYADML, KB-1980E6.2, ZNF519P3, CCNL2P1, RP11-503N18.5, PPM1N, RP4-791C19.1, CELF5, ZNF849P, RP11-307L3.2, ZNF733P, RP11-93O17.2, CD3G, GBP1P1, FAM76A, KRTAP5-4, AK6P2, RP13-383K5.4, PSMC1P3, RP11-480O10.2, RP11-382J24.2, VN1R8P, OR7E55P, CDY7P,
RP11-159K7.1, SCUBE1, RPS5P7, SEC63P2, PPP1R12BP1, RP11-266E8.2, RP5-964H19.2, PPIL6, RPGRIP1, MSX1, CTD-2299E8.1, AC025263.3, UBE2HP1, RPL7AP69, PRAMEF17, RP11-329N22.2, SLC60A2P1, BRD7P1, GRM3, RP6-159A1.2, RP11-638L3.4, MTATP8P2, ST13P3, RP11-534I8.1, AC010733.5,
FARSBP1, RP11-163G10.2, CDKL1, RP3-455H14.1, RPL7P36, GNAQP1, LARP1BP1, ZNF736P11Y, OR7E148P, EFR3B, RP11-1217F2.22, RHD, RP11-66N5.2, BCDIN3D, RP11-703I16.3, RP11-472B18.1, RP11-548N1.1, LMO3, EEF1A1P31, EIF2S2P5, SLC35G3, OR7E21P, SYCP3, MTND4P13, NAP1L1P2,
RP11-532L16.1, TSPY5P, RP11-364M6.1, RP11-473P24.2, MS4A10, OTUD4P1, ADRB1, SDAD1P2, RP4-775C13.1, RP5-994D16.11, IMPDH1P6, VEZF1P1, OR7E35P, TBR1, CDC42SE1, PDGFA, RP11-309P22.1, HNRNPA1P23, RPL23AP19, CT55, RP4-673D20.6, ENO4, ALG14, ZNF285, SULT1A1,
GTF2IRD2P1, DLX6, RPS20P35, IFNL3P1, TPT1P12, RP11-613H2.2, RP1-292B18.1, FAM110D, GDPGP1, HNRNPA1P47, CNR2, RP11-883G10.1, RP11-359H18.2, CCNDBP1, ZNF688, RP11-342F17.2, RPL6P21, SERBP1P1, RNASEH2B, PPP1R2B, PCNX2, KXD1, RP11-451G4.2, AICDA, CIBAR1P1,
RP11-362F19.2, BNIP3P8, RP11-694O4.1, MTND5P29, ZNF680P1, ZNF736P1Y, RP11-494M8.1, AC017078.1, YWHAQP7, NT5C3AP1, IL5RA, GSTA9P, NPM1P11, RPS6P21, TTC39C, DCUN1D3, SVIL2P, CNDP1, RP1-34L19.1, OPRK1, RP11-179A10.2, STAR, TEX56P, PGBD4, RP11-21G15.1,
HMGB3P5, WNT3, RP11-39C10.1, SPATA4, SALL3, MIR9-1HG, RP11-114M5.1, CDR1, MS4A2, CSF2RA, MYO3B, TUBBP2, ARIH1, INTS6, CD47, ERBB4, RP11-123C21.2, FGF18, USF1, PGK1P2, RP6-22P16.1, SRGAP2B, RP11-792A8.3, OFD1P17, RP11-345I18.4,
RP11-561N12.2, SLC13A1, CACNG2, RP11-383G6.4, YWHAZP3, RAD51AP1P1, BAG4, RPL21P135, MARVELD2, HMGB3P14, HSP90AB3P, SCRG1, KLHL34, SHLD2P1, CFAP53, TSPYL1, RP11-474L11.5, AC011043.2, AC011841.1, TMPRSS11B, HSP90AB7P, GAN, PMS2P5, SDC3, TNIP3,
RP11-466F5.9, RPL23AP48, BCORP1, USP44, RP11-349N19.2, RPL4P1, RPL7P10, RPL7AP10, KIAA1210, PSG2, GPLD1, RP11-256K7.1, SPATA6, CTD-2561J22.2, AC013470.6, RP11-129B9.1, ZNF98, MTRNR2L4, ELAVL3, AC078899.3, RP11-112N23.1, PRSS3P1, AC015688.3, LILRA5, AC083899.1
